Set: abnormal thymus physiology
Species: Mus musculus (genes given as human orthologs)
Database: Harmonizome dataset MPO Gene-Phenotype Associations
Description: any functional anomaly of the primary lymphoid organ that is required for immune system development (Mammalian Phenotype Ontology, MP_0003763)
Link: http://www.informatics.jax.org/searches/Phat.cgi?id=MP:0003763
Set type: phenotype
Association: gene-phenotype associations from phenotyping studies of knockout mice
Measurement: association by various assays depending on phenotype

Genes (70):
- NFKB2 (nuclear factor kappa B subunit 2)
- IL21R (interleukin 21 receptor)
- RORC (RAR related orphan receptor C)
- COPS6 (COP9 signalosome subunit 6)
- NDRG1 (N-myc downstream regulated 1)
- CORO1A (coronin 1A)
- PRKDC (protein kinase, DNA-activated, catalytic subunit)
- FAIM (Fas apoptotic inhibitory molecule)
- ETS1 (ETS proto-oncogene 1, transcription factor)
- TP53 (tumor protein p53)
- BCL11B (BCL11 transcription factor B)
- FAS (Fas cell surface death receptor)
- SMAD3 (SMAD family member 3)
- IKZF1 (IKAROS family zinc finger 1)
- PNP (purine nucleoside phosphorylase)
- CD247 (CD247 molecule)
- LCK (LCK proto-oncogene, Src family tyrosine kinase)
- BIRC6 (baculoviral IAP repeat containing 6)
- MDM4 (MDM4 regulator of p53)
- CDKN1A (cyclin dependent kinase inhibitor 1A)
- BCL2 (BCL2 apoptosis regulator)
- NR3C1 (nuclear receptor subfamily 3 group C member 1)
- LAT (linker for activation of T cells)
- USP4 (ubiquitin specific peptidase 4)
- TRAF2 (TNF receptor associated factor 2)
- ITPKB (inositol-trisphosphate 3-kinase B)
- WAS (WASP actin nucleation promoting factor)
- RNF8 (ring finger protein 8)
- POLG (DNA polymerase gamma, catalytic subunit)
- LCN2 (lipocalin 2)
- RUNX1 (RUNX family transcription factor 1)
- CDK6 (cyclin dependent kinase 6)
- NFATC2 (nuclear factor of activated T cells 2)
- TWSG1 (twisted gastrulation BMP signaling modulator 1)
- IL2RG (interleukin 2 receptor subunit gamma)
- NHEJ1 (non-homologous end joining factor 1)
- MAP2K6 (mitogen-activated protein kinase kinase 6)
- COMMD3-BMI1 (COMMD3-BMI1 readthrough)
- DNMT3B (DNA methyltransferase 3 beta)
- PTPN2 (protein tyrosine phosphatase non-receptor type 2)
- ST14 (ST14 transmembrane serine protease matriptase)
- IL2 (interleukin 2)
- AIRE (autoimmune regulator)
- ESR1 (estrogen receptor 1)
- PTPRC (protein tyrosine phosphatase receptor type C)
- MDM2 (MDM2 proto-oncogene)
- STAT3 (signal transducer and activator of transcription 3)
- PERP (p53 apoptosis effector related to PMP22)
- CFTR (CF transmembrane conductance regulator)
- TP73 (tumor protein p73)
- NFKBID (NFKB inhibitor delta)
- IL6ST (interleukin 6 cytokine family signal transducer)
- ZAP70 (zeta chain of T cell receptor associated protein kinase 70)
- STUB1 (STIP1 homology and U-box containing protein 1)
- TMEM109 (transmembrane protein 109)
- ING1 (inhibitor of growth family member 1)
- LCP2 (lymphocyte cytosolic protein 2)
- LAMA2 (laminin subunit alpha 2)
- HR (HR lysine demethylase and nuclear receptor corepressor)
- LIG1 (DNA ligase 1)
- KLF13 (KLF transcription factor 13)
- IL15RA (interleukin 15 receptor subunit alpha)
- DTX1 (deltex E3 ubiquitin ligase 1)
- PTPN22 (protein tyrosine phosphatase non-receptor type 22)
- BRAF (B-Raf proto-oncogene, serine/threonine kinase)
- FYN (FYN proto-oncogene, Src family tyrosine kinase)
- CASP9 (caspase 9)
- ORAI1 (ORAI calcium release-activated calcium modulator 1)
- KIFAP3 (kinesin associated protein 3)
- CBX4 (chromobox 4)
